Organism: Homo sapiens
Source: Harmonizome dataset MiRTarBase microRNA Targets
Set type: microRNA
Association: target gene-microRNA associations from low-throughput or high-throughput microRNA targeting studies
Measurement: association by data aggregation

Genes (5):
- CDK1 (cyclin dependent kinase 1)
- HSPG2 (heparan sulfate proteoglycan 2)
- JUNB (JunB proto-oncogene, AP-1 transcription factor subunit)
- JUND (JunD proto-oncogene, AP-1 transcription factor subunit)
- TCEAL1 (transcription elongation factor A like 1)

Gene set: hsa-miR-663a
microRNA 663a. microRNAs (miRNAs) are short (20-24 nt) non-coding RNAs that are involved in post-transcriptional regulation of gene expression in multicellular organisms by affecting both the stability and translation of mRNAs. miRNAs are transcribed by RNA polymerase II as part of capped and polyadenylated primary transcripts (pri-miRNAs) that can be either protein-coding or non-coding. The primary transcript is cleaved by the Drosha ribonuclease III enzyme to produce an approximately 70-nt stem-loop precursor miRNA (pre-miRNA), which is further cleaved by the cytoplasmic Dicer ribonuclease to generate the mature miRNA and antisense miRNA star (miRNA*) products. The mature miRNA is incorporated into a RNA-induced silencing complex (RISC), which recognizes target mRNAs through imperfect base pairing with the miRNA and most commonly results in translational inhibition or destabilization of the target mRNA. The RefSeq represents the predicted microRNA stem-loop. [provided by RefSeq, Sep 2009] (NCBI Entrez Gene Database, 724033)
Link: http://mirtarbase.mbc.nctu.edu.tw/php/detail.php?mirtid=MIRT005353
